Organism: Homo sapiens
Source: miEAA, GO Annotations indirect mature

microRNAs (2):
- hsa-miR-192-5p
- hsa-miR-215-5p

microRNA set: neuromedin U receptor binding (GO:0042922)
